Organism: Homo sapiens
Source: DSigDB
Evidence: approved drug, ChEMBL activity

Targets (1):
- HSD17B10 (hydroxysteroid 17-beta dehydrogenase 10): Potency 25118.9 nM

Compound: Irinotecan hydrochloride
